regulation of oskar mRNA translation (GO:0046011)
Drosophila melanogaster, FlyEnrichr library GO Biological Process 2018

Set type: genes annotated to a Gene Ontology biological process

Genes (15):
- egl (egalitarian)
- Hrb27C (Heterogeneous nuclear ribonucleoprotein at 27C)
- osk (oskar)
- cup (cup)
- apt (apontic)
- elav (embryonic lethal abnormal vision)
- bru1 (bruno 1)
- orb (oo18 RNA-binding protein)
- vas (vasa)
- aub (aubergine)
- stau (staufen)
- BicC (Bicaudal C)
- heph (hephaestus)
- Syp (Syncrip)
- krimp (krimper)
